# protein tyrosine kinase activity

Organism: Danio rerio
Source: Gene Ontology annotations
Aspect: molecular function
Evidence codes: IBA biological aspect of ancestor; IDA direct assay; IEA electronic annotation; ISS sequence or structural similarity

Catalysis of the reaction: ATP + a protein tyrosine = ADP + protein tyrosine phosphate.

Genes annotated directly (7):
- alk (ALK receptor tyrosine kinase): enables, IEA; ISS
- kdrl (kinase insert domain receptor like): enables, IDA PMID:16617120; IEA
- lmtka (lemur tail kinase 1 a): enables, IBA; IEA
- ltk (leukocyte receptor tyrosine kinase): enables, IEA; ISS
- ttk (ttk protein kinase): enables, ISS; IEA
- wee2 (WEE2 oocyte meiosis inhibiting kinase): enables, IBA; IEA
- yes1 (YES proto-oncogene 1, Src family tyrosine kinase): enables, IDA PMID:15572145; IEA

Genes annotated directly: enables, IEA (98):
abl1 axl baz1b blk btk cita csf1ra csf1rb ddr1 ddr2a ddr2b ddr2l dstyk ek1 epha2b epha3 epha4a epha4b epha4l epha6 epha7 epha8 ephb1 ephb2a ephb2b
ephb3a ephb3b ephb4a ephb4b ephb6 erbb3a erbb3b erbb4a erbb4b fes fgfr1a fgfr1b fgfr2 fgfr3 fgfr4 flt4 frk fyna fynb hck igf1ra igf1rb insra itk jak1
jak3 kdr kita kitb lmtk2 lmtk3 lmtkb map2k6 matk mertka mst1ra mst1rb nek10 ntrk1 ntrk2a ntrk2b ntrk3a ntrk3b pbk pdgfra pdgfrb peak1 ptk2ab ptk2ba ptk6a
ptk7b ror1 ror2 ros1 ryk si:ch211-167j9.5 si:ch73-206d17.1 si:ch73-340m8.2 si:ch73-383l1.1 si:ch73-40a2.1 src srms tec tek tesk1a tesk1b tie1 tp53rk ttn.1 txk tyk2 tyro3 yrk

Genes annotated directly: enables, IEA; IBA (6):
abl2 fer syk tnk1 tnk2a tnk2b

Genes annotated directly: enables, IBA (4):
clk4b, hipk3b, clk4a, wee1

Further genes annotated to more specific terms (8):
- eif2ak3 (eukaryotic translation initiation factor 2 alpha kinase 3)
- fgfr1bl (fibroblast growth factor receptor 1b, like)
- melk (maternal embryonic leucine zipper kinase)
- mtor (mechanistic target of rapamycin kinase)
- nrp1a (neuropilin 1a)
- pkdccb (protein kinase domain containing, cytoplasmic b)
- styk1a (STY kinase 1a)
- styk1b (STY kinase 1b)

Identifier: GO:0004713
Synonyms: protein-tyrosine kinase activity
Parent terms: is a protein kinase activity
Child terms with annotated genes: transmembrane receptor protein tyrosine kinase activity (64); non-membrane spanning protein tyrosine kinase activity (38); histone H2AXY142 kinase activity (1)
